Compounds and their targets, Probes & Drugs
Organism: Homo sapiens

PD218916: MAPT (biochemical pActivity 4.6); THRB (biochemical pActivity 7.55); GALR3 (cellular pActivity 6.58)
PD233691: MAPT (biochemical pActivity 4.6); TP53 (biochemical pActivity 4.7)
PD226654: MAPT (biochemical pActivity 4.6); TP53 (biochemical pActivity 5.3); THRB (biochemical pActivity 7.45)
PD227438: MAPT (biochemical pActivity 4.6); TP53 (biochemical pActivity 5.45)
PD230338: MAPT (biochemical pActivity 4.6); TP53 (biochemical pActivity 6.0); THRB (biochemical pActivity 7.05)
WAY-331998: MAPT (biochemical pActivity 4.6); TP53 (biochemical pActivity 7.6); TGR (biochemical pActivity 4.4)
PD226361: MAPT (biochemical pActivity 4.62)
PD230074: MAPT (biochemical pActivity 4.62)
PD227432: MAPT (biochemical pActivity 4.62); ALDH1A1 (biochemical pActivity 4.7); GFER (biochemical pActivity 5.64)
WAY-645316: MAPT (biochemical pActivity 4.62); FTL (biochemical pActivity 4.85)
cephradine: MAPT (biochemical pActivity 4.62); KDM4E (biochemical pActivity 4.65); BLM (biochemical pActivity 6.55)
PROPYLENE GLYCOL MONOSTEARATE: MAPT (biochemical pActivity 4.65)
WAY-277874: MAPT (biochemical pActivity 4.65)
WAY-624832: MAPT (biochemical pActivity 4.65)
WAY-298606: MAPT (biochemical pActivity 4.65)
PD216775: MAPT (biochemical pActivity 4.65)
PD227301: MAPT (biochemical pActivity 4.65)
PD228215: MAPT (biochemical pActivity 4.65)
PD228910: MAPT (biochemical pActivity 4.65)
PD230061: MAPT (biochemical pActivity 4.65)
DIPPA: MAPT (biochemical pActivity 4.65); ALDH1A1 (biochemical pActivity 4.45); FFP (biochemical pActivity 4.35)
all-trans-4-hydroxy Retinoic Acid : MAPT (biochemical pActivity 4.65); ALDH1A1 (biochemical pActivity 5.2)
PD232659: MAPT (biochemical pActivity 4.65); ALDH1A1 (biochemical pActivity 6.05); FFP (biochemical pActivity 4.55)
WAY-646174: MAPT (biochemical pActivity 4.65); AMPC (biochemical pActivity 5.3); LMNA (biochemical pActivity 4.45)
ML006 Analog: MAPT (biochemical pActivity 4.65); FFP (biochemical pActivity 4.05)
PD231518: MAPT (biochemical pActivity 4.65); FTL (biochemical pActivity 4.5)
PD233630: MAPT (biochemical pActivity 4.65); FTL (biochemical pActivity 5.3); TP53 (biochemical pActivity 4.45)
UBENIMEX: MAPT (biochemical pActivity 4.65); GAA (biochemical pActivity 4.45); LTA4H (inhibitor; biochemical pActivity 5.4)
PD221897: MAPT (biochemical pActivity 4.65); GAA (biochemical pActivity 4.5)
PD226970: MAPT (biochemical pActivity 4.65); HPGD (biochemical pActivity 5.4)
WAY-309615: MAPT (biochemical pActivity 4.65); HSD17B10 (biochemical pActivity 4.5)
PD227517: MAPT (biochemical pActivity 4.65); LMNA (biochemical pActivity 4.55)
PD230415: MAPT (biochemical pActivity 4.65); LMNA (biochemical pActivity 5.25)
PMID26560530-Compound-49: MAPT (biochemical pActivity 4.65); POLB (biochemical pActivity 4.4); IRAK4 (biochemical pActivity 7.82)
Actinomycin D: MAPT (biochemical pActivity 4.65); RECQL (biochemical pActivity 5.5)
WAY-325877: MAPT (biochemical pActivity 4.65); RORC (biochemical pActivity 4.45)
CEFUROXIME: MAPT (biochemical pActivity 4.65); TDP1 (biochemical pActivity 4.65)
PD231000: MAPT (biochemical pActivity 4.65); TGR (biochemical pActivity 5.65)
PD233835: MAPT (biochemical pActivity 4.65); TP53 (biochemical pActivity 4.9)
WAY-332046: MAPT (biochemical pActivity 4.65); TP53 (biochemical pActivity 5.0)
